Organism: Homo sapiens
Source: Harmonizome dataset GeneRIF Biological Term Annotations
Set type: biological term
Association: gene-biological term associations from literature-supported statements describing functions of genes
Measurement: association by literature curation

Genes (50):
- AICDA (activation induced cytidine deaminase)
- ANPEP (alanyl aminopeptidase, membrane)
- BCL2L1 (BCL2 like 1)
- BCL6 (BCL6 transcription repressor)
- CCR7 (C-C motif chemokine receptor 7)
- CD274 (CD274 molecule)
- CD40 (CD40 molecule)
- CD5 (CD5 molecule)
- CFC1 (cryptic, EGF-CFC family member 1)
- CTLA4 (cytotoxic T-lymphocyte associated protein 4)
- CXCR4 (C-X-C motif chemokine receptor 4)
- EZH2 (enhancer of zeste 2 polycomb repressive complex 2 subunit)
- F2 (coagulation factor II, thrombin)
- FCGR1A (Fc gamma receptor Ia)
- FCGR2A (Fc gamma receptor IIa)
- FCRL4 (Fc receptor like 4)
- FOS (Fos proto-oncogene, AP-1 transcription factor subunit)
- FOXP1 (forkhead box P1)
- HMOX1 (heme oxygenase 1)
- HRAS (HRas proto-oncogene, GTPase)
- IGH (immunoglobulin heavy locus)
- IHH (Indian hedgehog signaling molecule)
- IL10 (interleukin 10)
- IL21 (interleukin 21)
- IRF5 (interferon regulatory factor 5)
- ITGA2B (integrin subunit alpha 2b)
- ITGB3 (integrin subunit beta 3)
- JAK2 (Janus kinase 2)
- JUN (Jun proto-oncogene, AP-1 transcription factor subunit)
- JUNB (JunB proto-oncogene, AP-1 transcription factor subunit)
- JUND (JunD proto-oncogene, AP-1 transcription factor subunit)
- KLF2 (KLF transcription factor 2)
- MIR155 (microRNA 155)
- MIR26B (microRNA 26b)
- NFKB1 (nuclear factor kappa B subunit 1)
- NOTCH2 (notch receptor 2)
- P2RY8 (P2Y receptor family member 8)
- PAX5 (paired box 5)
- PIM1 (Pim-1 proto-oncogene, serine/threonine kinase)
- PIM2 (Pim-2 proto-oncogene, serine/threonine kinase)
- RELA (RELA proto-oncogene, NF-kB subunit)
- RHOH (ras homolog family member H)
- SOX5 (SRY-box transcription factor 5)
- ST6GAL1 (ST6 beta-galactoside alpha-2,6-sialyltransferase 1)
- TCL1A (TCL1 family AKT coactivator A)
- TLR2 (toll like receptor 2)
- TLR4 (toll like receptor 4)
- TLR9 (toll like receptor 9)
- TYROBP (transmembrane immune signaling adaptor TYROBP)
- ZAP70 (zeta chain of T cell receptor associated protein kinase 70)

Gene list: splenic
